# glycerone kinase activity

Organism: Candida tropicalis MYA-3404
Source: Gene Ontology annotations
Aspect: molecular function
Evidence codes: IEA electronic annotation

Catalysis of the reaction: ATP + glycerone = ADP + glycerone phosphate + 2 H+.

Genes annotated directly (1):
- DAK2 (dihydroxyacetone kinase): enables, IEA

Identifier: GO:0004371
Parent terms: is a kinase activity; is a phosphotransferase activity, alcohol group as acceptor
